Organism: Homo sapiens
Source: Harmonizome dataset Biocarta Pathways
Set type: pathway
Association: protein-pathway associations from curated pathways
Measurement: association by literature curation

Genes (30):
ACTA1, AKT1, ARNT, BCAR1, BDKRB2, CAMK2B, CAV1, CSK, FLT1, FLT4, GRB2, HIF1A, HRAS, HSP90AA1, KDR, KNG1, NOS3, PDPK1, PIK3CA, PIK3R1, PLCG1, PRKCA, PRKCB, PTK2, PXN,
SHC1, SOS1, SRC, VEGFA, VHL

Gene set: vegf hypoxia and angiogenesis
